Organism: Mus musculus
Source: Enrichr library Allen Brain Atlas
Set type: genes expressed above or below the brain average in a brain structure
Resource: http://www.brain-map.org/

Up-regulated or higher (301):
Klhl38, S1pr1, Mnx1, Gstm2, Morc1, Avpr1a, Cdhr1, ZNF205, Ezr, Tspan4, Insrr, Btg1, Scarf1, Mycbpap, Necab1, Carf, Aqp1, Hexd, Pla2g4f, Drc11, Ccdc78, ADH1C, Eeig1, Gjd4, Zic5,
Cxcl5, Ddr1, Ccr10, Hc, F13a1, Rhpn1, Edn1, Mlf1, Syt10, Igdcc3, Tsku, Iqcg, Dlx6, Crhr2, Eomes, Lats2, Pnp, Gnai3, Tcn2, Fank1, Kcnj13, Gabrg1, Fzd4, Gpr88, Gabrg3,
Met, Il15ra, Ak7, Idh2, Limd1, Arhgef40, Cldn1, Aass, Sulf2, Adgrd1, Emx2, Ribc2, Kcnmb1, Col9a1, Whrn, Syt6, Necab2, Musk, Kcnk15, Nek11, Ddah1, Prkg2, Myo10, Dnai4, Lrrc36,
F5, Etfa, Slc2a1, Kitl, Ttr, Dock7, Pus10, Nkain4, Dynlrb2, Cacng5, C1ORF189, Meig1, Htr2b, Dynlt4, Tgfb2, Fanci, Fzd7, Thbs2, C17ORF97, Ebf3, Grk5, Cuzd1, Usp18, Matn2, Gbx2,
Aadacl4, Raver1, Itgb2, Frmpd4, Dgkg, Cd82, MGC50722, Efs, Spef1, Akap7, Folr1, C9ORF135, Ptpdc1, Enkur, Mgmt, Mak, Chst10, Ascl1, Ccdc180, Hunk, Gja1, Oprd1, Ripor2, Ttll8, Mr1,
Gng5, Ttc12, Eml3, Trem2, Cdh26, Itgb5, Cib1, Spag16, Unc5cl, Lpar1, Pgls, Odf1, Gpr153, Xpr1, Myo5b, Odad1, Gpx2, Rerg, Plce1, Smurf2, Clec4a2, Kctd6, Kif6, Clic4, Pnma5,
Ptpn13, Slc10a2, Ano2, Inpp4b, Zic2, Arpc5, Epha3, Or52h1, Neurl2, Ctps1, Hey1, Zic1, Ephx2, Fxyd1, Ttc21a, Fbxl13, Nrp2, Srd5a2, Phactr2, Cacna2d2, Lrrc46, Uts2, Syt7, Acaa2, Grin2d,
Tspan15, Tspan33, Ccdc146, C1ORF115, C1qtnf3, Tprkb, Lrrc18, Ubxn10, Cfap100, Il10ra, Trpc4, Naaa, Dapk1, Magel2, Pld5, Nxph1, Pbxip1, Prkca, Capsl, Rnase4, Cyth2, Chd1, Kif9, Ano1, Vim,
Nkd1, Lpar6, Ca9, Ptger2, Eno4, Fgfbp1, Saxo4, Uhrf2, Ing2, Cdh11, Atxn1, Cdhr4, Tmem131l, Prkcd, Id4, C1ORF192, Sox2, Kctd12, Zfp521, Got1l1, Parp4, Srebf1, Pltp, Pde9a, Ankrd17,
Oprm1, Postn, Lsamp, Efna4, Plekhb1, Prlr, Cacna1g, Vit, Shisa6, C20ORF96, Cnmd, Trpm3, Sema5a, Foxj1, Tsnaxip1, Arvcf, Glp1r, Cd9, Col9a3, Crb1, Apold1, Lzts1, Bahcc1, Pde3a, Nab1,
Mapk15, Galnt2, Tmem67, Eci1, Nsun7, Nlrc5, Cfap65, Man1a, Hsh2d, Cxcr4, Dnaaf4, C2ORF40, Tmem212, Grtp1, Grid2ip, Chst2, ZNF595, Lrrc23, Tekt1, C2ORF72, Sp8, Ntf3, Rnft1, Serinc5, Zdhhc7,
Fads2, Tm4sf20, Adam12, Pgap1, Ndp, Mzf1, P2rx1, Txnip, Tap2, Xkr9, Nmral1, Spata18, Cab39l, C17ORF75, Col18a1, Polk, Palmd, Chrna9, Gstk1, CLEC18B, Ssh1, Serpini2, Vwa3a, Fut7, Frmpd2,
Ankfn1

Down-regulated or lower (300):
Tbxas1, Idi1, Ica1, Ankrd33, Plk1, Mrpl12, Blnk, Kctd18, Rbks, Def6, Ccdc8, Kash5, Nop53, Pgap4, Adgrg2, Gls2, Obscn, Epm2a, Alkbh2, Aimp1, Zfyve19, Ankib1, Zfp354c, Tnk2, Guk1,
Ghsr, Zfp217, Cndp2, Cimap1d, Ralbp1, Spp2, Stxbp1, Pxn, Mrpl51, Ciapin1, Zfp106, Bach1, Fam168b, Sap30l, Shkbp1, Zbp1, Dnm3, Melk, Csnk2b, Rnf112, Zfp512, Pofut1, ZNF383, Tmco6, Mrps25,
Slc36a4, Sfmbt2, Adgrg3, Uck2, Tmprss5, Gpr61, Pom121l2, Kcna3, Ubac1, Mapk9, Pars2, Cdk2ap1, CXORF21, Sgcz, Trnau1ap, Slc12a3, Gatad1, Csrnp1, Camta1, Slc9a6, Hoxa9, Nutf2, Atp8b3, Txnl4a, Rpa1,
Rigi, Decr2, Pgbd1, Acsl6, Prrg2, KIAA0586, Slitrk5, Ptf1a, Acp3, Zzef1, Ptp4a2, Marchf2, Reep1, Mrpl20, Lypd6b, St6galnac1, Moap1, Ecsit, C16ORF86, Kif26b, Ublcp1, Numa1, Mrps12, Mgst3, Tipin,
Cpn2, Galnt11, Or52l1, Chrna7, Mrpl22, Bcat2, Scnn1g, Herc2, Rap1gap2, Tmie, Aoah, Dcps, Klc2, Sh2d3c, Syn3, Guca2a, Usp32, Ubr4, Gatad2a, Rmnd1, Kin, Dhcr7, Lrrc49, Mypn, Ms4a5,
Gins4, Nudt9, Ciao3, Adcy3, Evpl, Lysmd2, Sclt1, Csnk1g2, Lin28a, Prelid3a, Snap91, Rgs19, Mab21l2, Skap2, Pcdhb16, Adpgk, Mrpl45, Skic3, Tas2r139, Dffa, Crebl2, Asb13, Jrk, Slc25a47, Sdr39u1,
Tfb1m, Sgpp2, Rnd1, Pno1, Rtn2, Cops8, Rgp1, Pdk3, Mob1b, Fshb, Slc38a9, Gtf2f2, Yju2b, C3ORF20, Hs3st3a1, Lig1, Dedd2, Wnt1, Iqgap1, Ttc39b, Psmf1, Mapk6, Dennd4b, Slc24a2, Atpaf2,
C19ORF53, Rbm8a, Fbxo31, Sox21, Romo1, Mrps18b, Sirt6, Prpf8, Prmt7, Zfp638, Cops9, Gng3, Cntnap4, Tpbg, Hoga1, Ei24, Nkiras1, Sstr3, Stk35, Tex2, Gpatch3, Hdhd2, Slc39a8, Hoxc13, Bpifb1,
Rara, Tgfbrap1, Wdr18, Vamp1, Slc2a3, Denr, Rab9b, Abhd11, Gna15, Pcdha7, Tor1b, Poglut1, Golt1b, Pomt1, Ubl4a, Kif7, Mlxip, REN, St8sia1, Anapc1, Gdf7, Abhd16a, Hps6, Akap3, Srebf2,
Nck1, Rbm38, Washc4, Fbxo2, Mapk3, Tle6, Naa10, Pcdhb12, ZNF606, Kbtbd3, Sirt5, Gripap1, Kcnn1, Ecm1, Fam98c, Fam199x, Gnb5, Robo2, Zkscan6, Tnfrsf12a, Usp20, Tra2a, Kif3c, Bfar, Arsa,
Sec23a, Tmem134, Smcr8, Terf2ip, S1pr2, Uap1, Asgr1, Ccdc63, Or4b1, Mtf1, Scgb1a1, Tcerg1, Rfx7, Arhgdig, Hmox2, Coq5, Zfand1, Mastl, Septin9, Gpr68, Fzd9, Uts2r, Abcb9, Sec31a, Usp8,
Vegfb, Glis2, Lsm4, L2hgdh, C1ORF100, Vdr, Kcnc4, Arl6ip4, Ndufa8, Mad2l1, Dipk1a, Rrp12, Irf9, Samd4, Cckar, Ttc4, Szt2, Anks6, Ubash3b, Spire2, Fut1, Dnajb4, C9ORF16, Ssbp2, Ypel5

Set: Triangular nucleus of septum
